Gene list: hsa-miR-4435
Species: Homo sapiens
Database: Harmonizome dataset TargetScan Predicted Conserved microRNA Targets
Link: http://www.targetscan.org/cgi-bin/targetscan/vert_70/targetscan.cgi?mirg=hsa-miR-4435
Set type: microRNA
Association: target gene-microRNA associations predicted using conserved miRNA seed sequences
Measurement: association by computational motif search

Genes (333):
PLCL2, CNBP, CKM, KIF3A, STK17A, MAP3K7CL, RASA3, KIF23, XKR4, RPAIN, VASH2, C22orf23, EMID1, SOS1, NID2, TPPP3, SKI, FAM107B, ERLEC1, VLDLR, AQP1, PIK3R3, SLC5A10, MNMIP1, BMP2,
PRPS1, ATXN10, TOMM40L, PPIP5K1, TM2D2, EEF1AKMT3, HTRA1, GALNTL6, CAPRIN1, CDK6, ATG9A, UACA, DCAF11, REM1, TMEM201, DTX3, TBX5, PHF24, ASCL2, CDC25A, MMAA, AHCYL1, TOMM20, CST9, SPHK2,
TCOF1, CYTH3, TBX6, ABI2, KLHL31, BACE1, SRC, LRRC18, FOXN3, ABCF2, HAS3, KCTD13, CCND2, ARFIP2, CD84, GPR153, RETREG2, NDFIP1, CCN5, UBE2QL1, IGF1, CORO7, MATN2, PGCKA1, EPHA3,
FEN1, MOCS1, ANKRD13A, SOX4, USP8, IL17RD, MAP4K4, RPS6KA6, ATPAF1, CHURC1-FNTB, AGFG2, SRRM4, RAB11FIP4, RPAP1, FNTB, ITPKB, UVSSA, ADGRD1, KATNAL2, LRRC15, PDCD7, HDGF, ERLIN1, TLX2, RCAN2,
KDR, ILDR2, P4HB, NUP50, PPP4R3B, GRIPAP1, DDX3X, RAPGEF5, KRT80, ANKIB1, CALM1, NETO1, ESYT2, SRSF6, MAZ, GDF11, CYYR1, GTPBP1, TMOD1, CYSTM1, GPR137C, PPIL6, TMEM221, EIF4EBP2, STC1,
ARHGAP20, U2AF2, UBE2D3, DCAF12L1, FOXP4, DOCK7, ATG10, CNOT1, CYP8B1, FANCE, COPS7A, ACTL8, IGF1R, LRTM2, RAP1B, PDZD11, LRP6, CTSC, DENR, TTN, C2CD2, PTPRO, CSF1R, WWC2, PTGS1,
CDCA5, RHBDF1, MARCKSL1, SDC3, DNAJC14, GPD1, CEND1, MMP24, TSHZ2, ZFYVE1, RAB11FIP5, IRS1, YWHAZ, RGS9BP, SELENOH, JAM3, BAGE3, TMUB2, BAGE5, BAGE4, BAGE2, EMX1, UBXN1, DCAF7, HIC2,
CALN1, STYX, RPS10-NUDT3, SYNGR3, NUDT3, FLRT2, ESYT1, LCOR, DAAM2, UBE2L6, TXNIP, HEXIM1, CAMTA1, ADAMTSL1, FYCO1, SOX5, PANK1, SLC12A6, RIMS1, ZFTA, TMEM132B, IGSF3, FGF1, TOM1L2, EHD3,
VMA21, WBP2, ACOT7, CLDN4, DIP2B, CCDC92, PDLIM7, CELSR3, NIPA1, CCSER2, PMF1, NAA25, EXOC5, WASF2, UBE2H, NXF1, STX5, TMEM106B, ZDHHC9, SLC39A9, NOVA1, ZNF317, PC, PTGIS, HPCAL4,
TIMP2, SIDT2, KDM5C, CPLX2, GRK3, CRACR2B, NFAT5, PPP6R3, B3GNT9, DOK4, HMGXB3, PRIMA1, OSR1, CIITA, TNS4, TCF19, TSPAN3, EFNB1, CAMK1G, GNAZ, ADARB1, SLC7A1, RANBP10, TAOK2, TFRC,
ZKSCAN1, SLC12A4, UNC5B, KREMEN1, TGFB2, HAP1, FBXW7, WSCD2, CCNI2, SUV39H2, TRABD2B, DCLK1, KMT2C, SCARA3, ZNF513, HS3ST6, TNFAIP8L2-SCNM1, KLF12, PGRMC2, SCNM1, WNT5A, AKAP13, RIMKLB, CFAP263, RIMS3,
PALM2AKAP2, BCL2L1, CBFA2T2, TCF4, ST8SIA3, MEF2D, BACH1, C2orf69, SV2B, CLDN19, SIPA1L3, SEC62, PLEKHA6, LUZP1, GNAT1, TMEM164, CBX5, ZNF747, SHISA6, DOK6, CREB1, NR3C1, MPPED1, GLIPR2, ACAP3,
ORAI2, FOXP2, MAFF, SH3TC2, CLCN5, ANKRD33B, TP53INP1, HOXA11, ATXN3, BTBD3, TP73, OTUD7B, EYA3, PPARGC1B, ARC, RPS6KA3, NSD1, LRATD1, CREBZF, BCL9L, TNNI1, APBB2, SLC31A1, SLC25A35, PTPN14,
NDST1, MTMR3, TTPAL, STX1B, PIP4K2B, KPNA6, ASB1, SGCD
